Gene list: RPL23
Species: Homo sapiens
Database: Harmonizome dataset Pathway Commons Protein-Protein Interactions
Description: ribosomal protein L23. Ribosomes, the organelles that catalyze protein synthesis, consist of a small 40S subunit and a large 60S subunit. Together these subunits are composed of 4 RNA species and approximately 80 structurally distinct proteins. This gene encodes a ribosomal protein that is a component of the 60S subunit. The protein belongs to the L14P family of ribosomal proteins. It is located in the cytoplasm. This gene has been referred to as rpL17 because the encoded protein shares amino acid identity with ribosomal protein L17 from Saccharomyces cerevisiae; however, its official symbol is RPL23. As is typical for genes encoding ribosomal proteins, there are multiple processed pseudogenes of this gene dispersed through the genome. [provided by RefSeq, Jul 2008] (NCBI Entrez Gene Database, 9349)
Link: http://www.ncbi.nlm.nih.gov/gene/9349
Set type: interacting protein
Association: protein-protein associations from low-throughput or high-throughput protein-protein interaction data
Measurement: association by data aggregation

Genes (2252):
MOGS, GOLGA2, DDX5, TFPI, TMED10, PELP1, KRT2, XRCC6, HADHB, NUP88, C3, RPL26L1, ACACB, GDF15, PIGK, GTF3C1, LONP1, HARS1, NFKBIA, DYNLL1, PFDN2, CAVIN1, DDX46, CCDC106, HNRNPH1,
SLX9, EXOSC10, NTPCR, CSNK2A1, ESR2, PHB1, HBE1, SNRNP27, SDHB, UBAP2L, MRPS21, PRDX3, SLC25A6, GAPDH, ECPAS, ARL2, CWF19L2, SRP9, DR1, AGO2, POLD1, MTA2, RACK1, EIF3M, GTF2E1,
HBG2, MAPRE1, NONO, MAP3K14, CSTF1, COXFA4, BRD8, RPL37, IPO4, NOC3L, MRPS18B, NDUFA5, MCM7, UTP3, ATP5F1A, DDA1, HNRNPH3, MDN1, ARPC4, CUL5, KMT5C, MYH13, LMNA, KEAP1, VTA1,
DDX41, APEX1, COPS5, S100A10, SHROOM3, EIF3CL, TFAM, THOC2, BZW1, MLLT1, ZSWIM9, RPF2, AKAP8, NUMA1, CBR3, ESYT1, MRPS15, HCFC1, PFKP, ZC3H4, DDX54, EEA1, HSPA5, STK10, SNRNP40,
SSR3, JUN, RANBP2, HNRNPU, SDHA, KNDC1, PDLIM7, HSPA1L, ZC3H11A, ATAD3B, CSNK1A1, AGO1, HBZ, H1-2, TSLIG3B, NASP, TNKS, EIF3I, HSD17B4, WWP1, CTNND1, RCC1, DLD, CAD, DAPK3,
ACAD11, CUL4A, P4HB, DUT, ACOT8, LIMA1, PSMD6, SNRPD2, LARP1B, OSGEP, COX6C, CYB5B, DDR1, YWHAQ, ATP5MG, LSM12, RPS6, CSNK2A2, CDC5L, CD2AP, CAPN1, XPO1, SLC25A33, RPS6KA3, SFPQ,
WASF2, TRMT61B, BPIFC, NQO1, ATXN10, EMG1, CDCA4, TRIM56, GCN1, RPS21, ABT1, HBG1, SMARCC1, PKM, PEG10, IPO9, SMARCB1, RPS27A, SKA2, SNRPE, ATP5MK, RFC2, RBM22, PTRH1, TM9SF2,
RBM42, CHCHD2, CBR1, FLOT1, THYN1, RPL15, ARID3A, RBM17, ZC3HAV1, TFG, GSN, RCBTB1, GIGYF1, TIMM23, EXOSC3, PDHA1, PSMA1, SMARCA5, FBXO22, HARS2, DIS3, MARK1, TLN1, UBL5, PSMD5,
AHCY, SATB1, ERI1, SRSF2, RXRB, RPL37A, MYH9, IST1, IRGQ, AURKA, RPL32, TARS2, CORO1B, DDX3Y, SNRPB2, MAGT1, PRMT5, MCCC2, NFKB1, SPECC1, MPRIP, H2BC12L, TJP2, EIF5A, SLK,
GALK1, FLCN, PRKCZ, ACSL5, EIF2S3, CBLB, HNRNPA1, RPS6KA1, IPO8, TMED1, OSBPL8, SYNE1, MOV10, METTL17, NBR1, KDELR2, TAOK2, NOP16, RPL35, CNP, TAF15, RAB3GAP2, FKBP4, ATP6V1G2, SMC3,
RBMX, RFC1, MRPS17, PURA, TRIM11, SEC23A, GSTM1, PRPF4, SUGP2, MLLT11, UBC, NIP7, TAB1, UHRF1, RPL17, PLOD3, ACTA2, CELF1, DCXR, ITGA4, PSMB1, EIF2A, FLNA, ASB14, TMED7,
GEMIN4, SIK2, RPL13AP3, SLC25A1, SLC25A12, TNRC6A, PSMC1, KYAT3, DHX9, PSMA2, ACTR3, KRT13, PELO, DHX8, SRPRA, HP1BP3, USP10, INPPL1, TSR2, CBX5, TIA1, PTBP1, DHX37, TARBP2, TOR1AIP1,
ARF4, THBS1, TBL2, COQ8A, KRT82, MED27, SKP1, SRSF5, DDRGK1, TUBA8, H2AC13, BMS1, COASY, RPL36, CACYBP, PGD, HNRNPL, TNS2, ZMPSTE24, ITPR3, FN1, EIF4B, AFG3L2, WDR77, KRT77,
RRP1, MAZ, NDUFAF4, SOX15, USP7, EEF1A1P5, KRT4, SKA3, TNPO3, POLR2B, PAIP2, ARPC2, MARK4, PSMD13, CALR, PYM1, PSMB2, AMPD1, RPL12, PRKAB2, COIL, PKP3, SIN3A, ABCE1, RFT1,
CLASP2, XRCC5, RBM19, CWC27, SVIL, POP4, MAPK1, UPF1, FAM162A, PEG3, ALKBH2, HNRNPDL, KRT78, ENY2, CAT, PRKDC, POLR3B, PSMA4, NIPSNAP2, SNRPD3, DNAJB1, LARP1, EPB41L5, MAP4, NACA2,
LSM3, UTRN, EXOSC1, MYLK2, CAPZB, MTPN, ZNF638, CLTC, NAA38, LZTR1, SEC11C, UBA5, DAD1, YARS2, ITGA5, SURF4, LAMB1, EEF1B2, C18orf32, HNRNPAB, S100A11, YTHDF2, SLC25A22, SCRIB, EIF3A,
EPHX1, PIP, CTNNB1, ACSM3, HPRT1, KRT19, COPS6, MAP7, PNKP, SEC24A, DDX56, UBE2C, RPTN, AZI2, LYPLA2, P4HA2, ME2, TUBA4A, NSMAF, GVINP1, HEBP1, VPS41, H3C15, RPL5, TICAM2,
ANAPC5, CCDC85C, C8orf33, PIP4K2A, QPCTL, PPP4R3B, CAMSAP3, DNAJC9, RPL11, CRYBG1, KRT16, RPL7, RUVBL1, IMP3, CCDC86, ATP5F1C, PARN, CHMP4B, EFTUD2, PSMD4, POTEF, SMARCC2, SRPK1, CRYZ, SSB,
DDX23, DHX36, LMAN1, PIAS1, KRT18, HSP90B1, PIK3R2, TTBK2, KHDRBS1, CLPX, RBBP7, SREK1, ZC3H18, G3BP1, UNC80, TOMM70, RPS10, ATAD3A, NUP205, RBM15, JUP, CALM1, TCEAL1, YWHAE, RPL6,
METTL16, MRPS12, PRPF38B, PDPK1, BICD1, EIF4G2, AGO4, DDB1, KRI1, POLD3, EEF1E1, OTOP2, OXA1L, ERP44, UBR5, POLR3H, ABLIM3, WDR62, ELOC, CHERP, ASS1, HSPE1, LSG1, RARS1, NDUFA8,
ARL8A, YTHDC2, MRPL9, SRSF7, SF1, RPS3A, CUL4B, RAI14, MAIP1, NDUFB4, MRPS18C, UTP23, S100A2, SNX3, ATG16L1, NAT10, KRT14, TDRD5, MRPL15, RPN1, ACTR1B, RBM3, NEXN, FSCN1, H2BC5,
DHX57, RANBP6, NUCLEOLIN, NUP93, PTS, MYBBP1A, PECR, DDX20, KRT10, KRT17, SLC25A11, CDIPT, SRSF6, CCAR1, CYFIP1, GTPBP10, TBK1, NHS, PSMD11, LUC7L3, TIMMDC1, EXOSC2, TSLIG2, PSMC6, LUC7L2,
MYH7B, NSRP1, IK, TCERG1, ZNF326, NEFH, ITGB4, H1-10, MAP3K3, VAMP8, NBPF8, EIF3D, PRH2, PUS1, ILF2, RAB10, PRKCA, CEP76, COA5, SACK1H, KHSRP, NUAK1, MAPK14, SF3B1, PLK1,
HNF4A, RPS16, EIF2AK2, TPM2, DSG4, OFD1, PHB2, RPL35A, FAM151B, GUCY2F, POLR3E, GLUD1, EXOSC6, CRK, RBM10, RFC4, STON2, ANKFY1, NUDT21, RRP1B, HIP1R, MARS1, TUBB4B, GAR1, PAIP1,
SRSF10, KRT7, SYNPO, CDKN2AIP, RPA2, DECR1, GM2A, ACTG1, CTSA, DSG1, MFAP4, TARS1, ATP5MF, ERLIN2, XPA, SF3B5, RANBP1, NDUFAF3, ANP32B, RTCB, PCMT1, CDH1, VMAC, MLEC, EPB41L1,
SDF2L1, AURKB, POP5, KIFC1, SKA1, DIMT1, SND1, GTF3C3, YWHAZ, RPL21, APP, HLA-B, PKP1, AGO3, RPS15A, C19orf53, OGT, RPL7A, GTF2B, HNF1A, PRPF3, RIPK3, KRT6C, DDX28, STBD1,
VCAM1, PTK2B, NDUFS3, RO60, RBM34, CNBP, POLD2, RPS23, PTPN11, MRPL19, RBMXL2, RRBP1, TRIM28, ABLIM1, AP2B1, TMC1, DNAJA3, HSPA4, CUL3, MAP1B, PPP1R10, INTS3, CLPP, SEPTIN2, RPL22,
HNRNPM, DDOST, MYH4, CCM2L, SEC61A1, SPTAN1, KRT85, NCOA3, PGGT1B, CKAP4, USP9X, CMYA5, FEN1, TUBB1, CEP57, SLIRP, LSM6, DAPP1, SLC37A4, PPIL1, STRAP, LDHB, MRPL17, CCDC124, PRKRA,
MRE11, FAF1, HEXIM1, LGALS3BP, GABARAP, S100A9, ACAT1, DARS2, RTCA, NDUFA13, GOLGB1, UQCRC2, RPP38, KRT33B, BOLA2, CORO1C, SMARCA4, RPL30, EIF2B1, RBM12, MRPS16, POLR3D, NARS2, TP53, DOK1,
GABARAPL2, COA6, KIF2C, KRT8, SYNGR1, SYK, MPO, MRPL40, MBD3, CANX, SLC25A18, GPATCH4, STAT1, RPLP1, HBA2, LANCL1, PCNA, MCM2, RBMXL1, POLR1A, FMR1, NOP14, TARDBP, PPIL4, LRRC47,
DYNC1I2, ATP5F1B, MARCKS, RBBP4, SMC4, STAT3, RPA1, NPM1, VAPA, RALY, SNRPA1, AAK1, FASTKD2, RAMAC, ARF5, CLPB, LUC7L, PRKAB1, LRRC59, MED12, PYGB, KRT6A, DGAT2L7P, ZRANB2, CLNS1A,
ACTC1, RARS2, RPS19, DDX18, PARP2, APOE, CNN3, ATP5PO, YBX1, ALDOA, PURB, EWSR1, PSMD3, PAICS, GTF3C2, H1-4, EIF3L, SF3A3, UBA52, KANK2, COL8A1, PGRMC2, EIF4E, IQGAP1, ATP5PD,
RPL3L, LUZP1, UBE2NL, H2AC20, ANKRD30B, TOE1, DHRS7B, EIF4A3, SNRPC, H2AC4, H2AX, PSMA3, PCM1, CUL1, NCLN, SLC39A7, MACF1, PBRM1, TSLIG3C, GTF2E2, ACTN1, HNRNPC, RAD50, HDLBP, POLRMT,
LRRC4, TUBB2B, RRS1, SF3A1, RCN2, AIMP2, NPLOC4, SYNCRIP, SEC13, LIG3, SRM, HNRNPA3, ACTN3, KDM1A, RPA3, MED13, SERPINH1, SRSF9, GUF1, HACD3, PLCD3, NUFIP2, PPP2CA, MAD2L1, GMPS,
BANF1, PSIP1, SUPT5H, EZR, PLS3, HELLS, VAT1, RPS4Y1, PNPLA6, FLG2, WASF1, CHCHD6, DYNC1LI1, HRNR, PCCA, SUB1, DNAH1, CTPS1, PTCD1, CDK2AP1, RPL3, SF3B4, RPL18A, FBXO6, GPRC5A,
SSRP1, SPTBN1, CPT2, DNAJB11, TMEM33, RPL10A, IGF2BP2, S100A6, PUF60, RPL34, PRPF40A, SLC25A13, PPIG, CBX3, ARHGEF4, DRAP1, MTHFD1, DDX39A, SHC1, PI4KA, GNB1L, RPL14, ATG3, NTN1, KRT5,
PSPC1, SYNJ2BP, CEP250, KCNAB2, TJP1, COPB1, RPS12, PPIH, RELA, RPL24, SEC22B, HMGB2, SLC7A5, MCM4, EIF3G, PRDX4, PRKAG2, IRS4, PRRC2A, NUDT16, DHX16, AP1G1, NUP107, EEF1G, DHX38,
FAF2, PPP2CB, API5, SYMPK, HMGA1, MAGED2, CLCF1, SEC24B, RPL10, NAP1L1, NOP56, FAR1, MSH5, RPS6KA6, MRPS2, SRSF4, SLC7A6, KRT24, RPL13A, RASAL3, BCL2L2-PABPN1, PARP1, DDX17, TIMM10, NOB1,
PWP1, ADAR, NSUN4, POLB, RNMT, KCTD12, SART3, POLR3C, CLN6, H2BC3, DKC1, NAE1, ALDH8A1, ATP1B3, FTSJ3, TUBG1, RPS4X, CARM1, STK3, DTYMK, WDR1, KPNA4, NOLC1, CELF2, MRPS11,
CLTA, POLR3A, CUL2, PRKAA1, PSMD1, KPNA2, MGME1, MYO1D, MED24, MYL6, GSK3A, CNTRL, MYO18A, AP2A1, AQR, POTEE, MAP3K11, KRT15, ZNF510, SRSF1, LARS1, MCM5, PPP1R12A, LSM2, MDH2,
YWHAG, RRP12, GAK, RAN, LAS1L, RAB7A, AHNAK, MTFMT, TMED2, EXOSC7, GRB2, EIF3H, HDAC1, SQSTM1, PC, MICU2, YTHDF3, CTSD, SLC1A5, CAMK2G, NOL7, DBN1, KRT31, IDS, ANKHD1,
SNRNP70, FXR2, PSMC3, NUP188, R3HCC1, EED, NME4, CPSF3, MTREX, CENPV, NEBL, UGDH, PDHB, ARPC5, LARP4B, VAV3, MPHOSPH10, FARSB, SNRNP200, NUP133, DCAF1, STRBP, GLA, POLR2C, THRAP3,
DARS1, MRPS35, CCDC88C, ASCC3, KCNH2, NUSAP1, POLR2D, PUM3, STT3A, DHX15, ITCH, RPL8, CCDC47, TOMM22, NOP9, BUB3, STOML2, NCBP1, NACA, H1-6, MTDH, RPS10P5, SCAMP3, KRR1, TRMT112,
KARS1, EPB41, FARP1, SLC25A19, UBR3, UBE2M, SKIC8, HTR7, HUWE1, H1-5, NEK9, HNRNPA2B1, NUP210, DYNC1H1, H2BC15, DNAJA4, RCN1, ZC3H15, HSPA7, TNK2, SLTM, UBE3C, SAFB2, H2AC14, STK31,
FAM186B, DDX42, STMN1, KPNA3, RAB5C, THOC6, LLGL1, RBM7, ABHD12, SNRPB, PFKL, UQCRB, PGRMC1, TTLL12, EIF4E3, TRIM21, TUBB6, RPL27, RFC3, CAPZA1, GYS1, TUBA1A, GTF2I, HNRNPUL1, ZNF346,
ZNF512B, PRKACA, VDAC2, FARSA, LYZ, SPR, DNAJA1, BUD31, NOMO2, GSPT1, CPSF6, RAD21, MRPL45, RPS18, SLC25A5, CPT1A, DDX50, CBS, TUBA1B, HAT1, PPL, POP1, TRAFD1, DNAAF4, GARS1,
USP14, DYNC1LI2, FLII, NEDD8, MACROH2A1, RPL4, XAB2, TSR1, KBTBD6, TOX4, H2AC6, MRPS5, U2SURP, PSMC2, H3-4, ATIC, ENO2, JAK1, NOM1, EIF4G1, PRKCSH, PRDX1, CWF19L1, TSN, IFIH1,
RPS4Y2, VARS1, RPN2, AIMP1, CHD4, PSMD12, LRRK2, SMN2, CTSH, VAV2, ANKRD17, PTK2, BMP2K, RPS26, NAA15, H2BC26, DDX55, HEATR1, MAPKAP1, IPO5, PRPF19, SGO2, ATP1A3, AGBL1, HSPH1,
HK2, RICTOR, NMT1, NXF1, SPCS3, ZNF787, SIRT1, SLC25A21, ACP1, HPSE, FGFBP1, LYAR, EPB41L2, HSP90AA1, SRSF3, POLG2, MYL4, APTX, RPLP0, POLR2I, RPS7, CDC20, FAM120A, LAGE3, LSM7,
PPA1, EEF1D, CCDC59, KRT75, H2AC25, ANXA2, HNRNPF, KRT32, H2BC21, ALKBH5, RPL27A, COX4I1, PUS7, AKAP9, RPL31, TDP1, MRPL48, RPLP2, TNIK, H2BC11, IGF2R, RAB14, CYCS, RIMS2, TMEM205,
DNAJA2, ASB2, PCBD1, DNAJC11, APRT, SFXN1, VDAC1, U2AF1, AP2S1, CHP1, ATF2, EPS8L2, CD59, FKBP8, PACS1, STAT2, EIF3E, PTCD3, HSD17B10, USP11, GPC6, YBX3, LGALS1, IGF2BP1, AHSA1,
RAE1, MYL12A, SRSF11, MYH7, MPG, DNM2, CCT5, TPR, PIK3CA, CHD3, SUPV3L1, AKAP1, MYO1C, SRI, COPE, TBKBP1, PATZ1, SURF6, RBM43, TIMM13, DLAT, PPIA, ALB, FLNC, SCAF4,
ABCF1, DRG1, RAP2B, GSTK1, TRAP1, MRPL44, EIF2S1, PDIA4, VCP, GRWD1, FIP1L1, TRAF2, GMPPA, ESRP2, THAP11, GTF3C6, SNRPG, RBM14, REPIN1, HERC5, COX5A, CHCHD3, ZYX, ATG2A, SERTAD4,
DBT, TGM3, EEF2, LIN28B, NAT1, SNRPD1, HSPA4L, ST13, BCAS2, HAX1, NKRF, SGPL1, HNRNPLL, GRSF1, PIK3R4, RPL7L1, GMFB, CGN, NUDT16L1, TCP1, HSD17B12, MIF, RPS3, FCF1, IMMT,
HSP90AA2P, HS2ST1, H2BC14, DDX6, PPP2R5E, CCNT1, FNIP1, NOP53, CAMK2D, SLC3A2, LETM1, NCOA7, KRT71, MRPL12, GEMIN5, CDK1, MRPS14, TRIM29, MAP4K4, H1-1, HSPA1B, NOC2L, FBXL13, SENP3, MRPS34,
GCDH, FOXK1, RPL28, PDCD6IP, FUBP3, CAND1, TSLIG3A, CYB5R3, RPS6KA4, MED17, SERBP1, CGGBP1, DHX30, PABPC3, RBM39, H3C2, PPP1CB, RPS27L, XPO5, LLPH, NUP214, LAMB2, EML4, MARK2, BAIAP2L1,
H1-3, M6PR, CBL, PPP4C, ADD3, OGDH, AGL, NKAP, AUP1, MCF2L, PRPF8, GTF3C5, PRMT1, PFN1, ATG7, BRIX1, GART, RPS15, SHMT2, NME2, CRCP, SEPTIN9, RBM28, TTC1, MET,
MRPS28, SKIC3, MRPL23, TMEM109, MRPS7, NOMO3, GANAB, DIS3L2, ACTB, PGAM5, HTATSF1, COPB2, MBNL1, IRAK1, POU2F1, CHTOP, HNRNPK, DNAJC13, MAT2A, PSMC5, FLNB, TNPO1, NSUN2, LBR, RPS9,
MAPK8, TOGARAM1, SLC7A9, PPP1CA, HSDL2, CRKL, RPS14, CKAP5, PPP6R3, IGHG1, DDX3X, SRP14, KRT3, CTTN, PPP3CA, CAVIN3, ASPH, MSH3, SEC31B, AP3B1, AKR7A2, IGHA1, DLST, A1CF, ZFR,
ESYT2, H2BC13, PABPC1L, PUM1, RECQL4, SIK3, UACA, NOC4L, UBE2O, DPF2, ACTN4, IGF2BP3, H2BC12, POLG, DHRS2, ITGB1, BAG4, ASAH1, RHBDD2, HSPA8, SARS1, COBLL1, PNKD, MAP1S, RBM4,
ELAVL1, KRT9, NFATC2IP, TPM4, COPG2, LMO7, DICER1, VASP, DDX47, XPOT, PDXK, CSDE1, KTN1, PCBP1, C1QBP, ECH1, HNRNPR, TTC9C, MRPS23, GOLGA4, CPSF7, ENO1, PHF3, HEXIM2, ASNS,
RPS29, KATNAL2, BAZ1A, EDC4, SMURF1, PTPN23, H2AJ, MRPS22, PSMA6, SMC1A, RPS8, MEMO1, KRT81, SLC16A1, RAC1, MDM2, DDX21, CHTF18, CHMP2A, PCYOX1, ESF1, RUVBL2, TNFRSF1B, MCCC1, PRSS1,
PSMA7, SMCHD1, KRT73, PES1, RPL36AL, CYFIP2, EIF2S2, PNO1, TCOF1, TYMS, EPS15, CALML5, CDC16, PABPC4, RPL36A, ACO2, TRMT2A, SSBP1, AARS1, MED16, CAPRIN1, TIAL1, NOA1, ARG1, RSL1D1,
FUS, CSTF3, PAWR, U2AF2, LAMP1, LMAN2, NIPSNAP1, SLC25A3, CDC42, MCM3, MRPS27, FANCD2, EIF3B, AGK, DPM3, CAPNS1, ATP2A2, EIF5A2, HYOU1, TUBB2A, ILF3, TUBB4A, SF3A2, MRPS31, RPS28,
H2AC7, IQGAP2, ARID3B, RAB11A, THUMPD1, VARS2, CAMK1D, ATP5PF, ACTR2, PAK1IP1, MED23, ZCCHC3, SART1, NDUFS1, GSTM3, RAP1B, DDB2, CHM, SEMG2, OBSL1, PCK1, YBEY, MYO3B, MLF2, PIM1,
COX17, FHOD1, PTRH2, GRPEL1, GNL3, NELFCD, MED4, TNPO2, SUCLA2, MSH2, NARS1, EPRS1, SCN1A, BYSL, NEDD4, RPL13, BAX, DST, PSME3, ELOB, HNRNPH2, KIF2A, CHLSN, GATAD2A, KRTCAP2,
GOLGA3, UFL1, GTF3C4, TOP3A, MORF4L2, CLTCL1, TAGLN2, MRPL11, ERH, UBN1, TUBB, DLX4, RFC5, DDX39B, ADRM1, MYL1, TMPO, PBXIP1, STAU1, RAB6A, ACTL6A, PPP1R9B, NELFE, SLC1A3, MCM6,
PPP3CB, TANK, IFI16, MAMDC2, MSH6, FERMT3, RAB21, CSE1L, LRRFIP2, TRMT61A, PCBP2, SEPTIN7, FER, FLG, BCAP31, DAP3, MRPS26, PDF, PPP2R5C, ZNG1F, TPI1, DDX1, NUDT1, DPM1, RAC2,
TBC1D2B, SCAF11, EIF2B4, TEX10, HMGB1, TMOD3, DAZAP1, RBM26, LGMN, TPM3, ASB17, FASN, DIAPH1, PMVK, GPI, PSMC4, PHF5A, PNP, DPY30, BCLAF1, EIF4EBP3, RBM25, H2AZ2, MICU1, AAMP,
LAD1, PPP2R1B, TRIM45, EBNA1BP2, EHHADH, SEC23B, SEC31A, ADD1, DNAJB5, H2BC9, GSTP1, HSPD1, H2BC1, ALYREF, SACM1L, ATP1A1, POLDIP2, RAVER1, CNDP2, RPS5, ASF1B, ARRB1, NRIP1, CNOT1, TGM1,
STIP1, SMTN, QARS, ATP5PB, VSIG8, HNRNPUL2, MYO1B, PYCR1, HTRA1, EIF6, HSCB, SEC61B, PFN2, SLC2A1, TNFRSF1A, PIN1, CSNK2B, VCL, LLGL2, POLR2H, MED14, EIF4H, AUH, POLR1E, EPPK1,
MRPS9, SF3B2, PRDX2, FTO, CTCF, EIF2B2, MTOR, MTHFD1L, SEC16A, SEC11A, IARS1, HSP90AB1, EIF4A1, CCT2, ACSM2B, CCT8, WNK4, SDCBP, PIAS2, PDIA6, S100A8, TP53BP1, UQCRC1, STAT5B, NAP1L4,
NCAPD3, TMEM214, SOX9, HIGD1A, TRIM25, MYO6, NOP2, MARCKSL1, EEF1A1, GTPBP1, ATP5F1D, S100A7, SCIN, GEMIN2, TMEM160, TRA2A, HMGB3, RPS27, PDIA3, NME1, ANXA1, PAN2, RPUSD3, CEPT1, HNRNPA0,
DOK7, XRCC1, PABPC5, MPP2, SMU1, ZFP91, ARNT, MACROD1, KCNAB1, AGRN, GSK3B, TUT4, PPP2R2B, CWC15, SUPT16H, DDX27, TOMM34, MIDEAS, EPN1, UTP14A, DHCR7, TRMT6, RBM4B, FOXK2, KRT76,
PLOD1, PPP2R1A, HR, WBP4, RANGAP1, EPS15L1, HADHA, CLU, POLDIP3, SRRT, SET, COPA, AP1G2, ATP5ME, SDF4, CLIC1, H1-0, ACLY, SLC25A4, TFRC, PPT1, EMD, CDC42EP1, DDX24, EIF1AX,
VIM, KLB, LYPLAL1, MYO1A, ELF1, RBM27, POLR1C, WBP2, TUBB3, USP39, POLR2A, TUFM, SMURF2, LRRC15, APOBEC3C, TMX1, SUMO3, ZCCHC8, NDUFA2, DCC, ARCN1, RNASEH1, DOK6, LAMA5, GPC4,
PPP6C, DSP, SSR4, STK4, ARFGEF2, PUS7L, POLR3F, YWHAB, BUD23, SPG7, TMED9, SPCS2, IPO7, MED1, MRTO4, RPS17, USP34, DECR2, AKT1, PXN, AGFG1, RIPK1, RPL23A, TPM1, RAB11FIP5,
SMARCAL1, PPRC1, ISY1, CSTA, PHGDH, FNTA, EXOSC5, SYCP2, PAFAH1B3, RPL38, DBR1, RCC2, CAMKK2, PSMB6, ADAMTSL4, RACGAP1, VAMP3, NFAT5, RAD23A, LSM4, ANK2, UBE2S, NELFB, YAE1, RPS20,
CPSF2, AKAP8L, CCT3, PTGES3, HKDC1, PTBP3, ACOT9, SF3B3, PABPN1, SNRPF, TUBGCP3, WDR5, TFB2M, HK1, SAMHD1, PRKCD, PSD4, AZGP1, CFAP410, APOB, SNRPA, RPP30, RAB1B, PREPL, PYCR3,
NHERF1, ISG20L2, RPS11, STK33, RANBP9, PKN1, CMAS, BCKDHA, ACTBL2, YME1L1, MRPL18, DYNC2H1, PROSER2, ZC3H14, RBM47, GCC2, KRT1, CSTB, SLC25A10, DNAJB6, PRPH, UCK2, DLGAP4, MGMT, LARP4,
STUB1, UBR4, CALCOCO2, NDUFS7, EIF3F, ULK3, CIRBP, SPCS1, FANCI, SSR1, SPTLC1, DCD, NUDC, ACOX1, ATXN2L, SUPT4H1, MRPL43, THOC1, TAB2, TECR, CNN1, HSPB1, CDK2, PTGS2, ETF1,
KRT6B, NQO2, LRPPRC, FUBP1, MRM1, PDCD6, SYNGAP1, LACTB, EEF1A2, LRRC1, LSM1, PRKAA2, ARHGEF2, PKN2, ABCD3, ARPC1A, MKI67, SOS1, POLR2E, PSMD2, PCID2, UBB, H2BC18, CCT6A, DNTTIP1,
IQGAP3, COLGALT1, ARPC3, TRA2B, RPS2, SPTBN2, LDHA, HNRNPCL1, SERPINB12, MVP, PRPF6, LDHAL6A, MRPL22, LYPLA1, NOS2, PABPC1, GRB7, HSPBP1, H4C6, RPL29, SRPRB, RPS24, SMAP1, ZC3HAV1L, MELK,
PYGL, AFDN, GFAP, WDR18, ATG4B, HMGA2, AK2, BSG, PRRC2C, IGKC, CSTF2, H2BC7, EGFR, KRT80, PGM3, ANXA6, HCFC2, TNRC6B, H3-3A, ALDH3A2, DUS3L, XRN2, RPL19, ZC2HC1A, SLFN5,
KRT35, YTHDF1, EIF5B, GPKOW, QKI, FXR1, PDCD1, WDFY3, IMPDH2, RPL26, VPS4A, FAU, SPECC1L, RPS13, BAG2, SPRR1B, EIF3C, ACTA1, IKBKG, ACTG2, RPS25, KLF16, CFL2, DHRS7, LSM14A,
RPL10L, DNAJC10, DNAJC7, CKB, HSPA6, G3BP2, RPL18, SLC25A31, VPS35, TIMM50, ESD, MTA1, PATL1, MRPL41, HM13, EIF3K, HSPA9, HEATR4, MARK3, H2BC17, PRPF31, CCT4, MSI2, TXN, METTL1,
TNK1, MYH14, TEFM, POLR1G, TTC21B, HSD17B8, SRRM2, ANP32A, GNL2, CPSF1, ASF1A, PDCD10, MICOS13, TBC1D15, PRKCI, LIN7A, CDK3, RTRAF, MATR3, UBL4A, COL17A1, GTPBP4, SPATS2L, PLEC, PRDX6,
DHCR24, PEBP1, CCT7, GNB3, EXOSC4, PCBP3, FBL, SLC27A2, TTN, SMC2, PSMB4, PCCB, POFUT2, PPP1CC, SMAD6, ALG1, ERCC4, IKBKE, PRP4K, PSMA5, KPNB1, POM121, EXOSC9, GLRX3, POLR1D,
HDAC6, MMS19, LIN7C, RPUSD2, LSM14B, GID8, NUP160, PRKAG1, SIPA1L2, TRIM24, TUBA1C, CALD1, RMDN3, AIFM1, MYCBP, STOM, WDR6, SERPINB3, ASCC2, SNU13, BCCIP, TOP1, SDAD1, ATP1A2, ESR1,
RPSA, MTHFD2, DSC1, AP2M1, MRPL16, MYH10, RECQL, NAPA, PNN, NELFA, MSN, MAGED1, H2AC19, CFL1, SPOUT1, HNRNPD, WWP2, ACACA, SEC24C, CHCHD1, SV2A, CDSN, RPS19BP1, YWHAH, H2AC12,
PLRG1, SCO2
